# TG(22:4(7Z,10Z,13Z,16Z)/22:4(7Z,10Z,13Z,16Z)/22:5(4Z,7Z,10Z,13Z,16Z))

Organism: Homo sapiens
Source: Harmonizome dataset HMDB Metabolites of Enzymes
Set type: metabolite
Association: protein-metabolite associations by manual literature curation
Measurement: association by literature curation

Genes (34):
APOE CES1 CPT1B MOGAT2 PNLIP PNPLA3 SLC27A1 LIPG DGAT2 PLB1 LIPF LPL APOB APOC3 CEL MTTP APOA1 MOGAT1 DGAT1 CPT1A APOA5 LIPA CPT2 MOGAT3 PNLIPRP1
APOA4 P4HB LIPE PNLIPRP2 LIPC PNPLA4 CETP CD36 MGLL

Link: http://www.hmdb.ca/metabolites/HMDB54830
